Transcription factor: NFKB1 (nuclear factor kappa B subunit 1)
Species: Homo sapiens
Database: ChEA3 tissue library, pancreas
Content: genes co-expressed with the factor in samples of this tissue

Co-expressed genes (300):
TP53BP2, NAMPT, TBC1D22B, ZHX2, MSN, DIAPH1, MTMR12, CCDC6, SEC24B, TNFAIP3, ETV3, IRAK2, DCAF1, NOP14, ABI1, PICALM, OTUD4, FAM107B, MSL2, AGFG1, KLF3, GK, MARF1, ETS1, TAB2,
TNIP1, CAB39, PIK3CA, MBD2, NCOA5, PUM2, FAM117B, HIF1A, UBAP1, JAK1, ZBTB21, NUP50, NUP153, RNF144B, LRCH1, FLT3, WWP1, RP11-438J1.1, HIVEP2, CD274, SERPINB1, TTLL11, STRN, CASP7, CREB5,
SGMS1, DTX3L, PIK3AP1, CARD6, MBNL2, AFF1, RIPK1, KAT6A, NCOA3, RPL23AP42, NCOA7, IL1R1, TMEM217, UBP1, PITRM1, MAML2, ELF1, UTP3, RNF111, TC2N, WAPL, ZSCAN12P1, TLR1, ZBTB44, GIT2,
GCSAM, ELK4, SMCR8, CD44, TAF5L, ZCCHC2, MAP4K5, CASP4, OSMR, MED1, RNF10, SOS2, ITGB1P1, VCPIP1, LATS1, EFL1, LYN, CASC3, CBLL1, RAPGEF2, SLC31A2, MAPK1, SERPINB8, ST7, STAG1,
SENP1, USP31, ERN1, MED13, MED13L, GNA13, STAM, FCHO2, YTHDF3, CLINT1, NUP214, PDCD6IP, ADPRH, PROSER1, PPP4R3B, PARP4, ZXDB, SNRK, PTP4A2, NRF1, RALGAPB, OSBP, SMG7, TMEM131L, SF3A1,
ARMH3, RHBDD1, NRIP1, IFNAR1, PITPNB, USP32, IPMK, RALB, LRRC8B, SETD3, RASGRP1, SAV1, CSNK2A2, ASXL2, ERAP1, NCOA1, DCAF12, GSPT1, AP1G1, GTF2A1, HIPK1, SLFN5, PTBP3, LRRFIP2, BRPF3,
SOS1, ARNT, STARD13, AMPD3, KBTBD2, NFIL3, MYO1B, PRKAA1, ACTR3, STK24, SLC34A2, IL7, BCL2, TGFA, SMAD1, FBXL3, RAB8B, ELK3, EPAS1, ZNF267, ZNF317, TRAPPC10, KDM1B, FOXJ2, PTP4A1,
HECA, CYRIA, RNF38, MRPS31P4, WASHC5, UTP25, IRF2, ARHGAP21, SLAIN2, PATL1, RNF169, SLC7A1, RFFL, SIN3A, PSME4, TFCP2, ACVR1, SLC41A1, IPO5, TRIM21, TASOR, PAQR5, SERPINA3, FEM1C, TUBGCP3,
PANX1, TMEM87B, RP11-717K11.2, ARHGAP31, NFYA, ZSWIM6, TNF, JCAD, RAB6A, PTCHD3P1, IQGAP1, ACSL4, MTF1, IFIH1, EIF4EBP2, CREB1, CS, STAU1, SCYL2, SEL1L3, PALM2AKAP2, UBE2J1, MAPK8, MTM1, ZFP3,
SH3RF1, FCHSD2, LITAF, BACH2, RP5-1022E24.6, CRNKL1, VEZF1, TUT7, BICRAL, ZNF41, NFKBIZ, SPTY2D1, GLE1, LRRC37A16P, GCC1, PIK3CB, TNFSF10, TP53INP2, GFI1, SERPINB2, LYSMD3, NEK7, ABHD5, STK39, ARHGEF12,
FBXO30, SLC15A4, NSMAF, SRP68, CCL2, TRAF6, ANKRD13A, PNRC1, IL6ST, DENND4A, BMAL1, COBLL1, EIF3D, SDCBP, SAP130, MTRR, TFIP11, NEURL3, MYO5B, ANKRD40, MMAA, KDM7A, NFATC2, SNX18, USP12,
BCL2L11, TNFAIP1, ZNF654, PIP5K1B, RNF19B, KBTBD8, CD2AP, ZNF436, EMSY, BMP2K, PPP4R3A, VNN2, MYZAP, CDC42SE2, EEIG2, CYP7B1, YBX3, RASSF5, TOP2B, JOSD1, PTPRK, ICAM1, ARFGEF1, WNK1, VWA8
